# paraplegia

Organism: Homo sapiens
Source: Harmonizome dataset DISEASES Text-mining Gene-Disease Association Evidence Scores
Set type: disease
Association: gene-disease associations from automated text-mining of biomedical literature
Measurement: association by text-mining

Genes (329):
SPAST, SPG11, ATL1, NIPA1, REEP1, KIF5A, SPG7, ZFYVE26, L1CAM, SPART, WASHC5, ZFYVE27, PLP1, SPG21, IFT122, ALS2, AFG3L2, FA2H, RTN2, DDHD2, SLC33A1, AP5Z1, BSCL2, REEP2, CYP7B1,
CCDC62, SLC30A6, PNPLA6, GJC2, SNX15, AP4B1, DDHD1, SLC16A2, WASHC3, KIF5C, KIF1A, ERLIN2, DPY30, KATNA1, AP4S1, EMC8, SACS, EXOSC3, KIF1C, PNPLA7, DYNC1LI2, CYP2U1, AP5M1, AP4E1, NIPAL4,
PI4K2A, HSPD1, MYO1H, TMTC1, GBA2, MBP, SURF4, TMCO5A, RTN1, SLC12A6, ELOVL6, MRPL43, NRCAM, EEA1, CDIN1, DNAH8, ATXN3, AP4M1, SNX7, MTRFR, LINC02694, GCH1, VPS29, WASHC1, LDB1,
GSE1, RPS6KC1, KIF13B, GPM6B, CLMB, REEP6, HSPE1, PNPLA1, ALDH16A1, ALDH3A2, KATNB1, ST14, VPS4A, PQBP1, KIF5B, ASRGL1, COL6A1, MFN2, IFT81, PLLP, B4GALNT1, ATL3, WASHC4, PIKFYVE, MAPRE3,
CXCL1, MON1A, GBP3, MARCHF7, ZNF512B, SLC8A3, VPS37A, VCP, WASH7P, WASH6P, YME1L1, BCS1L, SOD2, BOLA3, BAD, CNTN6, CPLX4, RAB11B, IRAK1BP1, CALCA, SPTLC1, RNASEH2B, SEMA6D, BICD2, RAB43,
HSPB8, DCTN1, TRAK1, SNTB1, EPS15, UBE3B, NCBP3, PLA2G6, GPHN, GINS2, FNDC3A, TMEM126A, GALNS, CD2, ARL2BP, NBAS, DNTT, AAAS, DYNC1H1, OPA3, TSPAN2, MAP2, GRID2, SLC25A15, CCT5,
LHB, NKX1-1, DLG3, PDYN, VPS4B, RHBDL1, CYP4F22, MFN1, CNTLN, NUMBL, RTN3, CNP, RPS6KA1, CCS, ATP2B4, GLRX5, HLX, AIF1, GJC3, PARL, ARL2, OMD, STUB1, AQP4, VAMP1,
SSNA1, CKAP4, NEDD4, SERPINC1, TUBA1A, KTN1, SPTLC2, SETX, C19orf12, GALC, GBE1, ALPG, ENO2, ALPP, ALPL, MPLKIP, CHD8, MAP1A, TTBK2, CLPP, CCT4, LIAS, DSC3, MAL, IVL,
CHRNA1, ARSA, MEIS2, GCSH, NOL9, TFG, WWP1, ATL2, TIMM8A, BHLHE22, CACNB4, SUB1, ARRB2, AMY2A, PTH, SLC7A11, FEZF2, GJB1, AUTS2, CYP27A1, ATXN2, AMIGO2, BTD, SOD1, OGN,
ITCH, AGK, UNC5C, PDZD4, GZMH, HSPB1, TRPC7, PLIN3, TBR1, CHRFAM7A, MAG, CHRNB1, ETV3, TH, CAPN1, IMPACT, NOS1, TTC34, BIN2, RAE1, SYP, PRKCG, PSMD4, GJB4, MLX,
TCHH, MALL, RBFOX3, F12, AFF2, TPPP, CHRND, ATRX, GLDC, IGF2R, MTHFR, CHRM1, PMP22, S100B, NPS, PLIN2, RASGRP1, FBXO7, EIF2S1, INS, PLAT, CYP7A1, ANK3, PANK1, KCNJ3,
ST13, UBQLN2, SPTBN2, PLEKHG4, AATF, AURKAIP1, PLEK, CRP, CD4, CNDP1, HSPA4, VPS35, SATB2, PSEN1, SPRED1, CYP4F2, TRH, F2, LYVE1, CKAP5, FEV, LITAF, HLA-DMA, C9orf72, GARS1,
COX4I1, DNM1, CD79A, CHRNE, BIK, POLDIP3, MAPT, ASPSCR1, RNF31, PTCH1, TTR, FTL, FTH1, BCL11B, IGHMBP2, EPHB3, GDAP1, APTX, GABRB3, ATXN7, SORT1, MCF2, IMMT, CDK5, PNPLA2,
KIF1B, ATP7A, TCF4, MAP1B
